Organism: Homo sapiens
Source: Enrichr library PhenGenI Association 2021
Set type: genes mapped to variants associated with a trait
Resource: https://www.ncbi.nlm.nih.gov/gap/phegeni

Genes (31):
CAMK1D, CDH13, TNKS, RPL7L1P4, RBFOX1, ROBO2, CWF19L2, LRIG3, DLG2, RNU7-34P, PGBD3P2, LOC101927460, PDE4D, CA8, MSRB3, PRKCH, NPM1P36, UBL5P1, FRMD6, CRPPA, MAPRE1P2, PPP1R3B, LMBR1, FRMD6-AS2, NUDT15P1,
RPL31P31, BMP5, RPL21P103, AFG2A, RPL36AP26, MAPK10

Gene set: Calcium-Binding Proteins
